Ductus Arteriosus, Patent
Homo sapiens, Comparative Toxicogenomics Database

Identifier: MESH:D004374

Marker or mechanism genes (6):
- AGTR1 (angiotensin II receptor type 1): PMID 12904590, 19336370
- PRDM6 (PR/SET domain 6): OMIM 617039
- TFAP2B (transcription factor AP-2 beta): PMID 10802654, 19336370
- PTGIS (prostaglandin I2 synthase): PMID 19336370
- TRAF1 (TNF receptor associated factor 1): PMID 19336370
- NPPA (natriuretic peptide A): PMID 1421905
